# decreased cellular phosphatidylinositol-3-phosphate level

Organism: Schizosaccharomyces pombe
Source: PomBase single-locus phenotype annotations

A cell phenotype observed in the vegetative growth phase of the life cycle in which the amount of phosphatidylinositol-3-phosphate measured in a cell is lower than normal.

Genes whose perturbation gives this phenotype (1):
- pik3 (phosphatidylinositol 3-kinase Pik3): pik3::ura4 (disruption, Not assayed or wild type, Chromatography) PMID:7772832

Identifier: FYPO:0000993
Synonyms: decreased cellular phosphatidylinositol-3-phosphate level during vegetative growth; decreased cellular PI(3)P level; decreased cellular PI-3-P level; reduced cellular phosphatidylinositol-3-phosphate level
Parent terms: is a altered cellular phosphatidylinositol-3-phosphate level; is a decreased level of substance in cell during vegetative growth
